GO term: CD27 signaling pathway
Species: Homo sapiens
Database: Gene Ontology annotations
Description: The series of molecular signals initiated by the binding of the cell surface receptor CD27 to its physiological ligand CD70, and ending with the regulation of a downstream cellular process, e.g. transcription.
Identifier: GO:0160162
Parent terms: is a cell surface receptor signaling pathway
Aspect: biological process
Evidence codes: IBA biological aspect of ancestor; IDA direct assay; IEA electronic annotation

Genes annotated directly (5):
- CD27 (CD27 molecule): involved in, IDA (part of T cell activation) PMID:28011863; IDA PMID:8387892; IEA
- CD70 (CD70 molecule): involved in, IDA (part of T cell activation) PMID:28011863; IDA PMID:8387892; IBA
- LCK (LCK proto-oncogene, Src family tyrosine kinase): involved in, IDA (part of T cell activation) PMID:38354704
- PTPN6 (protein tyrosine phosphatase non-receptor type 6): involved in, IDA (part of T cell activation) PMID:38354704
- TRAF2 (TNF receptor associated factor 2): involved in, IDA (part of T cell activation) PMID:38354704
